Organism: Rattus norvegicus
Source: Gene Ontology annotations
Aspect: biological process
Evidence codes: IDA direct assay; IEA electronic annotation; IMP mutant phenotype; ISO sequence orthology; ISS sequence or structural similarity

Genes annotated directly (17):
- Ager (advanced glycosylation end product-specific receptor): involved in, IMP PMID:19885844
- Cyp1b1 (cytochrome P450, family 1, subfamily b, polypeptide 1): involved in, IMP PMID:20439821
- Duoxa1 (dual oxidase maturation factor 1): acts upstream of or within, ISO
- Eif5a (eukaryotic translation initiation factor 5A): involved in, IMP PMID:20930373
- Lcn2 (lipocalin 2): involved in, IMP PMID:30574656
- Lep (leptin): involved in, IDA PMID:20738325
- Mir181c (microRNA 181c): involved in, IDA (occurs in mitochondrion; occurs in regular ventricular cardiac myocyte) PMID:22518031
- Nox1 (NADPH oxidase 1): involved in, IMP PMID:16254042
- Nox4 (NADPH oxidase 4): involved in, IMP PMID:15848200
- Nqo2 (N-ribosyldihydronicotinamide:quinone dehydrogenase 2): involved in, IMP PMID:23554738
- Park7 (Parkinsonism associated deglycase): involved in, ISS; ISO
- Pdgfb (platelet derived growth factor subunit B): involved in, ISS; ISO
- Pdgfrb (platelet derived growth factor receptor beta): involved in, ISS; ISO
- Plau (plasminogen activator, urokinase): involved in, IDA PMID:16456094
- Ptk2b (protein tyrosine kinase 2 beta): involved in, IMP PMID:15158121
- Ripk3 (receptor-interacting serine-threonine kinase 3): acts upstream of or within, ISO | involved in, ISO
- Tspo (translocator protein): involved in, IDA PMID:12437594; IEA; ISO

Genes annotated directly: involved in, IEA; ISO (5):
Nfe2l2, Rnf41, Romo1, Thbs1, Zc3h12a

Genes annotated directly: involved in, ISO (21):
- Acod1 (aconitate decarboxylase 1)
- Agt (angiotensinogen)
- Akr1c1 (aldo-keto reductase family 1, member C1)
- Akr1c3 (aldo-keto reductase family 1, member C3)
- Cbr1 (carbonyl reductase 1)
- Cbr1l1 (carbonyl reductase 1 like 1)
- Cbr1l2 (carbonyl reductase 1 like 2)
- Cd36 (CD36 molecule)
- Cd36l1 (CD36 molecule like 1)
- Cdkn1a (cyclin-dependent kinase inhibitor 1A)
- Dcxr (dicarbonyl and L-xylulose reductase)
- Dhrs4 (dehydrogenase/reductase 4)
- F2 (coagulation factor II, thrombin)
- Gadd45a (growth arrest and DNA-damage-inducible, alpha)
- Grb2 (growth factor receptor bound protein 2)
- LOC134486712 (platelet glycoprotein 4-like)
- Mapk14 (mitogen activated protein kinase 14)
- Pid1 (phosphotyrosine interaction domain containing 1)
- Sirpa (signal-regulatory protein alpha)
- Tgfbr2 (transforming growth factor, beta receptor 2)
- Tp53 (tumor protein p53)

Further genes annotated to more specific terms (48):
Adcy10, Adgrb1, Agtr1a, Alox12, App, Cd177, Clcn3, Clec7a, Crp, Cxcl1, Cyba, Duoxa2, Egfr, Elavl1, F2rl1, Fas, Fpr2, Gnai2, Gnai3, Grin1, Gstp1, Hdac4, Hvcn1, Il18, Il4,
Itgam, Itgb2, Mapt, Mfn2, Mir24-1, Mir24-2, Mir675, Nnt, Ogt, Olr1, Plcg2, Prkcd, Rab27a, Slc5a3, Snca, Sod1, Sod2, Syk, Tgfb1, Tlr4, Tlr6, Tyrobp, Zfp13

GO term: positive regulation of reactive oxygen species metabolic process
Any process that activates or increases the frequency, rate or extent of reactive oxygen species metabolic process.
Identifier: GO:2000379
Synonyms: positive regulation of reactive oxygen species metabolism; positive regulation of ROS metabolic process
Parent terms: is a positive regulation of metabolic process; is a regulation of reactive oxygen species metabolic process
Regulates: positively regulates reactive oxygen species metabolic process
Child terms with annotated genes: positive regulation of superoxide anion generation (27); positive regulation of hydrogen peroxide catabolic process (2); positive regulation of reactive oxygen species biosynthetic process (29)
